Organism: Mus musculus
Source: miEAA, miRWalk GO mature

microRNAs (19):
- mmu-miR-301b-3p
- mmu-miR-425-5p
- mmu-miR-9-5p
- mmu-miR-297a-5p
- mmu-miR-324-3p
- mmu-miR-541-5p
- mmu-miR-7b-5p
- mmu-let-7b-5p
- mmu-miR-124-3p
- mmu-miR-17-5p
- mmu-miR-26a-5p
- mmu-miR-758-3p
- mmu-miR-190a-5p
- mmu-miR-30e-5p
- mmu-miR-136-5p
- mmu-miR-223-3p
- mmu-miR-149-5p
- mmu-miR-34b-5p
- mmu-miR-15a-5p

microRNA set: GO0008026 atp dependent helicase activity
